Zellweger syndrome
Danio rerio, Alliance of Genome Resources disease annotations

A peroxisomal biogenesis disorder that is characterized by severe neurologic dysfunction, craniofacial abnormalities, and liver dysfunction, and biochemically by the absence of peroxisome and that has material basis in autosomal recessive inheritance of a mutation in the peroxisome biogenesis factor (PEX) genes.

Identifier: DOID:905
Synonyms: cerebro hepato renal syndrome; cerebrohepatorenal syndrome; congenital iron overload; PBD, ZSS; peroxisome biogenesis disorders, Zellweger syndrome spectrum; Zellweger's syndrome
Parent terms: is a autosomal recessive disease; is a peroxisomal biogenesis disorder; is a syndrome; is a liver disease; is a kidney disease; is a Metabolic Brain Diseases, Inborn; is a Multiple Abnormalities
Child terms with annotated genes: peroxisome biogenesis disorder 1A (1); peroxisome biogenesis disorder 2A (3); peroxisome biogenesis disorder 3A (1); peroxisome biogenesis disorder 4A (1); peroxisome biogenesis disorder 5A (1); peroxisome biogenesis disorder 6A (1); peroxisome biogenesis disorder 7A (1); peroxisome biogenesis disorder 8A (1); peroxisome biogenesis disorder 10A (1); peroxisome biogenesis disorder 11A (1); peroxisome biogenesis disorder 12A (1); peroxisome biogenesis disorder 13A (1)
Evidence codes: IEA electronic annotation; TAS traceable author statement

Associated genes (13):
- abcd3a (ATP binding cassette subfamily D member 3a): implicated via orthology, IEA based on ABCD3 (Hsa)
- abcd3b (ATP binding cassette subfamily D member 3b): implicated via orthology, IEA based on ABCD3 (Hsa)
- nr5a1a (nuclear receptor subfamily 5, group A, member 1a): implicated via orthology, IEA based on NR5A1 (Hsa)
- nr5a1b (nuclear receptor subfamily 5, group A, member 1b): implicated via orthology, IEA based on NR5A1 (Hsa)
- pex1 (peroxisomal biogenesis factor 1): implicated, TAS (lux4) PMID:41268363 | implicated via orthology, IEA based on PEX1 (Sce), Pex1 (Dme), Pex1 (Mmu)
- pex11b (peroxisomal biogenesis factor 11 beta): implicated via orthology, IEA based on Pex11b (Mmu)
- pex19 (peroxisomal biogenesis factor 19): implicated via orthology, IEA based on PEX19 (Sce), Pex19 (Dme)
- pex2 (peroxisomal biogenesis factor 2): implicated, TAS (gf2) PMID:34016526; TAS (gf1) PMID:34016526
- pex3 (peroxisomal biogenesis factor 3): implicated via orthology, IEA based on Pex3 (Dme)
- pex5 (peroxisomal biogenesis factor 5): implicated, TAS (wk5) PMID:36821008
- phyh (phytanoyl-CoA 2-hydroxylase): implicated via orthology, IEA based on PHYH (Hsa)
- scp2a (sterol carrier protein 2a): marker via orthology, IEA based on SCP2 (Hsa)
- scp2b (sterol carrier protein 2b): marker via orthology, IEA based on SCP2 (Hsa)

Further genes annotated to more specific terms (9):
- pex6 (peroxisomal biogenesis factor 6)
- pex10 (peroxisomal biogenesis factor 10)
- pex5lb (peroxisomal biogenesis factor 5-like b)
- pex26 (peroxisomal biogenesis factor 26)
- pex14 (peroxisomal biogenesis factor 14)
- pex16 (peroxisomal biogenesis factor 16)
- pex13 (peroxisomal biogenesis factor 13)
- pex5la (peroxisomal biogenesis factor 5-like a)
- pex12 (peroxisomal biogenesis factor 12)
